# priapism

Organism: Rattus norvegicus
Source: Alliance of Genome Resources disease annotations
Evidence codes: IEA electronic annotation; IEP expression pattern

A peripheral vascular disease characterized by blood trapped in the penis that is unable to drain.

Associated genes (3):
- Bcl2 (BCL2, apoptosis regulator): marker, IEP PMID:21085184
- F13a1 (coagulation factor XIII A1 chain): implicated via orthology, IEA based on F13A1 (Hsa)
- Mdm2 (MDM2 proto-oncogene): marker, IEP PMID:21085184

Identifier: DOID:9286
Synonyms: mentulagra; priapisms
Parent terms: is a penile disease; is a peripheral vascular disease
